Organism: Sus scrofa
Source: Gene Ontology annotations
Aspect: cellular component
Evidence codes: IBA biological aspect of ancestor; IEA electronic annotation

Genes annotated directly (3):
- AP2A1 (adaptor related protein complex 2 subunit alpha 1): is active in, IEA
- CALY (calcyon neuron specific vesicular protein): is active in, IEA
- RNF216 (ring finger protein 216): is active in, IBA

GO term: postsynaptic endocytic zone
A stably positioned site of clathrin adjacent and physically attached to the postsynaptic specialization, which is the site of endocytosis of post-synaptic proteins.
Identifier: GO:0098843
Parent terms: is a cellular anatomical structure; part of postsynapse
